PMC3806867-pone.0077232.s004.xlsx-VENNTURE Gene List UP-14
Homo sapiens, Enrichr library Rummagene signatures

Study: PMC3806867
Set type: gene sets mined from supplementary tables of open-access papers
Resource: https://rummagene.com/

Labelled up (12):
ARMCX3, CAT, HNRNPH2, HSD17B4, MIMS2, P4HA1, PHYH, PIK3R1, SLC2A10, SOX4, SPPL2A, TGFBR2
